# disorganized placental labyrinth

Organism: Mus musculus
Source: Mouse Genome Informatics, Mammalian Phenotype annotations of single-gene genotypes

derangement of the placental layers where embryonic blood vessels are surrounded by trophoblast cells and maternal blood

Genes whose perturbation gives this phenotype (10):
- Hsd17b2 (hydroxysteroid (17-beta) dehydrogenase 2): Hsd17b2<tm1Mpo>/Hsd17b2<tm1Mpo> PMID:18048640
- Mecr (mitochondrial trans-2-enoyl-CoA reductase): Mecr<tm1d(EUCOMM)Wtsi>/Mecr<tm1d(EUCOMM)Wtsi> PMID:28369354; Mecr<tm1.1(fabI)Akast>/Mecr<tm1.1(fabI)Akast> PMID:28369354
- Tlk2 (tousled-like kinase 2 (Arabidopsis)): Tlk2<tm1.2Strc>/Tlk2<tm1.2Strc> PMID:28708136
- Nsdhl (NAD(P) dependent steroid dehydrogenase-like): Nsdhl<Bpa-1H>/Y PMID:15639195; Nsdhl<Bpa-8H>/Y PMID:15639195; Nsdhl<Str-1H>/Y PMID:15639195
- Fgfrl1 (fibroblast growth factor receptor-like 1): Fgfrl1<tm1.1Ptew>/Fgfrl1<tm1.1Ptew> PMID:19383940
- Cited1 (Cbp/p300-interacting transactivator with Glu/Asp-rich carboxy-terminal domain 1): Cited1<tm1Dunw>/Y PMID:14673158
- Hgf (hepatocyte growth factor): Hgf<tm1Cbm>/Hgf<tm1Cbm> PMID:7854452
- Adgrg6 (adhesion G protein-coupled receptor G6): Adgrg6<em2Jlp>/Adgrg6<em2Jlp> PMID:34767447
- Gab1 (growth factor receptor bound protein 2-associated protein 1): Gab1<tm1Wbm>/Gab1<tm1Wbm> PMID:10995442; Gab1<tm5Wbm>/Gab1<tm5Wbm> PMID:17881575; Gab1<tm3Wbm>/Gab1<tm3Wbm> PMID:17881575; 1 more
- Cul4b (cullin 4B): Cul4b<tm1.1Yxg>/Cul4b<+> PMID:22606329

Identifier: MP:0011527
Synonyms: disorganised placental labyrinth
Parent terms: is a abnormal placenta labyrinth morphology
